Organism: Aspergillus nidulans FGSC A4
Source: Gene Ontology annotations
Aspect: molecular function
Evidence codes: IBA biological aspect of ancestor; IEA electronic annotation

Genes annotated directly (2):
- ANIA_01092 (glutamine amidotransferase subunit DUG3): contributes to, IBA; IEA
- ANIA_10444 (gamma-glutamyltransferase): enables, IBA; IEA

GO term: glutathione gamma-glutamate hydrolase
Catalysis of the reaction: glutathione + H2O = L-cysteinylglycine + L-glutamate.
Identifier: GO:0036374
Synonyms: glutathione hydrolase activity
Parent terms: is a omega peptidase activity; is a threonine-type peptidase activity
